# regulation of lipid metabolic process

Organism: Xenopus tropicalis
Source: Gene Ontology annotations
Aspect: biological process
Evidence codes: IBA biological aspect of ancestor; IEA electronic annotation; ISS sequence or structural similarity

Any process that modulates the frequency, rate or extent of the chemical reactions and pathways involving lipids.

Genes annotated directly (4):
- psap (prosaposin (variant Gaucher disease and variant metachromatic leukodystrophy)): acts upstream of or within, IEA | involved in, IBA
- mtor (mechanistic target of rapamycin kinase): acts upstream of or within, IEA
- ncoa2 (nuclear receptor coactivator 2): acts upstream of or within, ISS
- angptl8 (angiopoietin like 8): acts upstream of or within, IEA

Genes annotated directly: involved in, IBA (4):
- lactb (lactamase beta)
- LOC101735206 (uncharacterized LOC101735206)
- opa3 (optic atrophy 3 (autosomal recessive, with chorea and spastic paraplegia))
- tm6sf2 (transmembrane 6 superfamily member 2)

Further genes annotated to more specific terms (37):
- abhd5 (abhydrolase domain containing 5)
- bckdk (branched chain ketoacid dehydrogenase kinase)
- cnep1r1 (CTD nuclear envelope phosphatase 1 regulatory subunit 1)
- crebl2 (cAMP responsive element binding protein-like 2)
- ctdnep1 (CTD nuclear envelope phosphatase 1)
- dcaf5 (DDB1 and CUL4 associated factor 5)
- erlin1 (ER lipid raft associated 1)
- erlin2 (ER lipid raft associated 2)
- etfbkmt (electron transfer flavoprotein subunit beta lysine methyltransferase)
- fancd2os (FANCD2 opposite strand)
- fgfr4 (fibroblast growth factor receptor 4)
- gip (gastric inhibitory polypeptide)
- klhl25 (kelch like family member 25)
- LOC100488751 (mid1-interacting protein 1-B)
- LOC116411652 (retinoic acid receptor responder protein 2-like)
- LOC116411653 (retinoic acid receptor responder protein 2-like)
- mid1ip1 (MID1 interacting protein 1)
- mlycd (malonyl-CoA decarboxylase)
- ormdl1 (ORMDL sphingolipid biosynthesis regulator 1)
- ormdl2 (ORMDL sphingolipid biosynthesis regulator 2)
- pdk1 (pyruvate dehydrogenase kinase 1)
- pdk3 (pyruvate dehydrogenase kinase 3)
- pdk4 (pyruvate dehydrogenase kinase 4)
- pla2g6 (phospholipase A2 group VI)
- pnpla2 (patatin like phospholipase domain containing 2)
- pnpla3 (patatin like phospholipase domain containing 3)
- ppara (peroxisome proliferator activated receptor alpha)
- ppard (peroxisome proliferator activated receptor delta)
- pparg (peroxisome proliferator activated receptor gamma)
- rarres2 (retinoic acid receptor responder (tazarotene induced) 2)
- scap (SREBF chaperone)
- sox9 (SRY-box 9)
- star (steroidogenic acute regulatory protein)
- thrsp (thyroid hormone responsive)
- tmem221 (transmembrane protein 221)
- tysnd1 (trypsin like peroxisomal matrix peptidase 1)
- wdtc1 (WD and tetratricopeptide repeats 1)

Identifier: GO:0019216
Synonyms: regulation of lipid metabolism
Parent terms: is a regulation of primary metabolic process
Regulates: regulates lipid metabolic process
Child terms with annotated genes: regulation of fatty acid metabolic process (17); regulation of steroid metabolic process (7); negative regulation of lipid metabolic process (7); positive regulation of lipid metabolic process (11); regulation of lipid biosynthetic process (19); regulation of lipid catabolic process (8); regulation of triglyceride metabolic process (5)
